GO term: proline transmembrane transport
Species: Sus scrofa
Database: Gene Ontology annotations
Description: The directed movement of proline, pyrrolidine-2-carboxylic acid, across a membrane by means of some agent such as a transporter or pore.
Identifier: GO:0035524
Synonyms: proline membrane transport
Parent terms: is a amino acid transmembrane transport; is a nitrogen compound transport; is a carboxylic acid transmembrane transport
Child terms with annotated genes: L-proline transmembrane transport (1); proline import across plasma membrane (1)
Aspect: biological process
Evidence codes: IBA biological aspect of ancestor; IEA electronic annotation

Genes annotated directly (3):
- SLC36A1 (solute carrier family 36 member 1): involved in, IBA
- SLC36A2 (solute carrier family 36 member 2): involved in, IBA; IEA
- SLC36A3 (solute carrier family 36 member 3): involved in, IBA

Genes annotated directly: involved in, IEA (4):
- SLC1A4 (solute carrier family 1 member 4)
- SLC36A4 (solute carrier family 36 member 4)
- SLC6A7 (solute carrier family 6 member 7)
- SLC7A8 (solute carrier family 7 member 8)

Further genes annotated to more specific terms (1):
- SLC6A20 (solute carrier family 6 member 20)
